# positive regulation of cardiac muscle contraction (GO:0060452)

Organism: Mus musculus
Source: miEAA, GO Annotations mature

microRNAs (2):
mmu-miR-133a-3p, mmu-miR-1a-3p
